immunoglobulin receptor binding
Homo sapiens, Gene Ontology annotations

Binding to one or more specific sites on an immunoglobulin receptor molecule.

Identifier: GO:0034987
Parent terms: is a signaling receptor binding
Child terms with annotated genes: Fc-gamma receptor I complex binding (3)
Aspect: molecular function
Evidence codes: IBA biological aspect of ancestor; IDA direct assay; IEA electronic annotation; IMP mutant phenotype; IPI physical interaction; ISS sequence or structural similarity; NAS non-traceable author statement

Genes annotated directly (14):
- IGHM (immunoglobulin heavy constant mu): contributes to, IDA PMID:23250751
- ADAM28 (ADAM metallopeptidase domain 28): enables, IPI with FCER2 PMID:12777399
- LYN (LYN proto-oncogene, Src family tyrosine kinase): enables, IEA
- ADAM8 (ADAM metallopeptidase domain 8): enables, IPI with FCER2 (part of signal release) PMID:12777399
- ADAM15 (ADAM metallopeptidase domain 15): enables, IPI with FCER2 PMID:12777399
- IGHA2 (immunoglobulin heavy constant alpha 2 (A2m marker)): contributes to, IDA PMID:23250751
- CR2 (complement C3d receptor 2): enables, IDA PMID:16172256
- FES (FES proto-oncogene, tyrosine kinase): enables, IDA PMID:19001085
- CLEC4D (C-type lectin domain family 4 member D): enables, IEA
- FGR (FGR proto-oncogene, Src family tyrosine kinase): enables, ISS; IEA
- IGHE (immunoglobulin heavy constant epsilon): enables, IDA PMID:10917520; IDA PMID:16172256; IBA
- JCHAIN (joining chain of multimeric IgA and IgM): contributes to, IMP PMID:17237408; IDA PMID:23250751; IBA; IEA
- IGHA1 (immunoglobulin heavy constant alpha 1): contributes to, IDA PMID:23250751
- TARM1 (T cell-interacting, activating receptor on myeloid cells 1): enables, IPI with FCER1G PMID:26311901

Genes annotated directly: enables, IBA (5):
IGHD, IGHG1, IGHG2, IGHG3, IGHG4

Complexes and other annotated entities (56):
- IgG4 - Ig lambda 6 immunoglobulin complex, constant regions: enables, NAS PMID:20176268
- IgG1 - Ig kappa immunoglobulin complex, constant regions: enables, NAS PMID:20176268
- IgM - Ig lambda 6 immunoglobulin complex, constant regions: enables, NAS PMID:20176268
- IgD - Ig lambda 6 immunoglobulin complex, constant regions: enables, NAS PMID:20176268
- IgE - Ig lambda 6 immunoglobulin complex, constant regions: enables, NAS PMID:20176268
- IgG2 - Ig kappa immunoglobulin complex, constant regions: enables, NAS PMID:20176268
- IgG2 - Ig lambda 1 immunoglobulin complex, constant regions: enables, NAS PMID:20176268
- IgG2 - Ig lambda 7 immunoglobulin complex, constant regions: enables, NAS PMID:20176268
- IgA2 - Ig lambda 2 immunoglobulin complex, constant regions: enables, NAS PMID:20176268
- Gamma-delta T cell receptor complex, TRGC2 variant: enables, NAS PMID:30976362
- IgG1 - Ig lambda 3 immunoglobulin complex, constant regions: enables, NAS PMID:20176268
- IgG4 - Ig kappa immunoglobulin complex, constant regions: enables, NAS PMID:20176268
- IgG1 - Ig lambda 2 immunoglobulin complex, constant regions: enables, NAS PMID:20176268
- IgG3 - Ig lambda 1 immunoglobulin complex, constant regions: enables, NAS PMID:20176268
- IgG4 - Ig lambda 3 immunoglobulin complex, constant regions: enables, NAS PMID:20176268
- IgD - Ig kappa immunoglobulin complex, constant regions: enables, NAS PMID:20176268
- IgA2 - Ig lambda 1 immunoglobulin complex, constant regions: enables, NAS PMID:20176268
- IgM - Ig lambda 3 immunoglobulin complex, constant regions: enables, NAS PMID:20176268
- IgM - Ig lambda 2 immunoglobulin complex, constant regions: enables, NAS PMID:20176268
- IgA1 - Ig lambda 2 immunoglobulin complex, constant regions: enables, NAS PMID:20176268
- IgA1 - Ig lambda 6 immunoglobulin complex, constant regions: enables, NAS PMID:20176268
- IgG3 - Ig lambda 6 immunoglobulin complex, constant regions: enables, NAS PMID:20176268
- IgE - Ig lambda 7 immunoglobulin complex, constant regions: enables, NAS PMID:20176268
- IgM - Ig kappa immunoglobulin complex, constant regions: enables, NAS PMID:20176268
- IgD - Ig lambda 1 immunoglobulin complex, constant regions: enables, NAS PMID:20176268
- IgG1 - Ig lambda 7 immunoglobulin complex, constant regions: enables, NAS PMID:20176268
- IgG2 - Ig lambda 2 immunoglobulin complex, constant regions: enables, NAS PMID:20176268
- IgD - Ig lambda 2 immunoglobulin complex, constant regions: enables, NAS PMID:20176268
- IgG1 - Ig lambda 6 immunoglobulin complex, constant regions: enables, NAS PMID:20176268
- IgD - Ig lambda 3 immunoglobulin complex, constant regions: enables, NAS PMID:20176268
- IgA2 - Ig lambda 6 immunoglobulin complex, constant regions: enables, NAS PMID:20176268
- Gamma-delta T cell receptor complex, TRGC1 variant: enables, NAS PMID:30976362
- IgM - Ig lambda 7 immunoglobulin complex, constant regions: enables, NAS PMID:20176268
- IgA1 - Ig kappa immunoglobulin complex, constant regions: enables, NAS PMID:20176268
- IgE - Ig kappa immunoglobulin complex, constant regions: enables, NAS PMID:20176268
- IgE - Ig lambda 1 immunoglobulin complex, constant regions: enables, NAS PMID:20176268
- IgG2 - Ig lambda 6 immunoglobulin complex, constant regions: enables, NAS PMID:20176268
- IgA1 - Ig lambda 1 immunoglobulin complex, constant regions: enables, NAS PMID:20176268
- IgG4 - Ig lambda 7 immunoglobulin complex, constant regions: enables, NAS PMID:20176268
- IgG3 - Ig lambda 3 immunoglobulin complex, constant regions: enables, NAS PMID:20176268
- IgE - Ig lambda 2 immunoglobulin complex, constant regions: enables, NAS PMID:20176268
- IgG4 - Ig lambda 1 immunoglobulin complex, constant regions: enables, NAS PMID:20176268
- IgA2 - Ig lambda 3 immunoglobulin complex, constant regions: enables, NAS PMID:20176268
- IgG3 - Ig lambda 7 immunoglobulin complex, constant regions: enables, NAS PMID:20176268
- IgG3 - Ig lambda 2 immunoglobulin complex, constant regions: enables, NAS PMID:20176268
- IgD - Ig lambda 7 immunoglobulin complex, constant regions: enables, NAS PMID:20176268
- IgA2 - Ig kappa immunoglobulin complex, constant regions: enables, NAS PMID:20176268
- IgG1 - Ig lambda 1 immunoglobulin complex, constant regions: enables, NAS PMID:20176268
- IgG4 - Ig lambda 2 immunoglobulin complex, constant regions: enables, NAS PMID:20176268
- IgE - Ig lambda 3 immunoglobulin complex, constant regions: enables, NAS PMID:20176268
- IgA2 - Ig lambda 7 immunoglobulin complex, constant regions: enables, NAS PMID:20176268
- IgA1 - Ig lambda 3 immunoglobulin complex, constant regions: enables, NAS PMID:20176268
- IgG3 - Ig kappa immunoglobulin complex, constant regions: enables, NAS PMID:20176268
- IgM - Ig lambda 1 immunoglobulin complex, constant regions: enables, NAS PMID:20176268
- IgA1 - Ig lambda 7 immunoglobulin complex, constant regions: enables, NAS PMID:20176268
- IgG2 - Ig lambda 3 immunoglobulin complex, constant regions: enables, NAS PMID:20176268

Further genes annotated to more specific terms (1):
- FLNA (filamin A)
